GO term: UDP-D-xylose metabolic process
Species: Caenorhabditis elegans
Database: Gene Ontology annotations
Description: The chemical reactions and pathways involving UDP-D-xylose, uridinediphosphoxylose, a substance composed of xylose in glycosidic linkage with uridine diphosphate.
Identifier: GO:0033319
Synonyms: UDP-D-xylose metabolism
Parent terms: is a nucleotide-sugar metabolic process
Child terms with annotated genes: UDP-D-xylose biosynthetic process (1)
Aspect: biological process
Evidence codes: IDA direct assay

Genes annotated directly (1):
- sqv-6 (Xylosyltransferase sqv-6;protein xylosyltransferase): involved in, IDA PMID:12584198

Further genes annotated to more specific terms (1):
- sqv-1 (UDP-glucuronate decarboxylase)
